# protein/peptide distribution: abnormal (part 6 of 8)

Organism: Saccharomyces cerevisiae S288C
Source: Saccharomyces Genome Database phenotype annotations

The location(s) where the specified protein is found within the cell.

Genes whose perturbation gives this phenotype, continued:
- RPA34: null, classical genetics PMID:12206772
- RPE1: null, classical genetics, blue light (450-490nm), strong reduction in blue-light induced nuclear localization of Msn2 PMID:33198745
- RPF1 (rRNA-binding ribosome biosynthesis protein RPF1): conditional, classical genetics, permissive temperature (25°C), nuclear retention of 60s ribosomal subunit PMID:16581791
- RPL10: unspecified, classical genetics, aberrant accumulation in the cytoplasm; similar results with T-ALL associated allele H123P PMID:23263491; reduction of function, classical genetics, Tif6p-GFP mislocalized to cytoplasm PMID:28715419
- RPL13B: null, homozygous diploid, systematic mutation set PMID:19064668
- RPL20A: null, systematic mutation set, vacuolar staining is absent but delivery to the plasma membrane is normal or enhanced PMID:16330752
- RPL22A: null, systematic mutation set, vacuolar staining is absent but delivery to the plasma membrane is normal or enhanced PMID:16330752
- RPL26A: null, systematic mutation set, type II mutants exhibit exaggerated vacuolar and reduced plasma membrane labeling PMID:16330752
- RPL31A (60S ribosomal protein eL31 RPL31A): null, systematic mutation set, vacuolar staining is absent but delivery to the plasma membrane is normal or enhanced PMID:16330752
- RPL7A: null, classical genetics, localizes exclusively to the cytoplasm PMID:19466602
- RPL9B: null, systematic mutation set, vacuolar staining is absent but delivery to the plasma membrane is normal or enhanced PMID:16330752
- RPN4: null, classical genetics, loss of nucleoplasmic localization and increase in perinuclear envelope association; similar results PMID:11598205; null, systematic mutation set, mutant exhibits increased spontaneous formation of perinuclear foci containing Cmr1p PMID:25817432
- RPO21: conditional, classical genetics, permissive temperature (25°C), increase in the nuclear:cytoplasmic ratio and mean nuclear GFP intensity of Rpa190p, an RNAPI subuni PMID:34180355
- RPS11B: null, classical genetics, blue light (450-490nm), strong reduction in blue-light induced nuclear localization of Msn2 PMID:33198745
- RPS21B: null, classical genetics, blue light (450-490nm), strong reduction in blue-light induced nuclear localization of Msn2 PMID:33198745
- RPS9B: null, classical genetics PMID:16361226
- RPT6: conditional, systematic mutation set, elevated temperature (37°C), class I mutant; partial phenotype with some displaying asymmetric localization of Ace2p in telophase PMID:32878900
- RRB1: overexpression, classical genetics PMID:11158312
- RRG1: null, systematic mutation set, type I mutants display a dot-like intracellular localization in addition to plasma membrane labeling PMID:16330752; null, systematic mutation set, Pdr16-Cherry no longer targeted to lipid droplets (LD) PMID:29187527
- RRI1: null, classical genetics, relocalization of Erg27p from lipid droplets to nuclear and cortical ER; rescued by addition of olei PMID:32077151
- RRM3: null, classical genetics, no obvious foci; diffused fluorescence in the entire nucleus PMID:19001125; null, classical genetics, compared to wt cells where Rts1p is cytoplasmic and concentrates at the centromere prior to anaphase PMID:36350688; null, classical genetics, percentage of cells with exclusively centromere-localized Ipl1p decreased from 65.5% in the wt contr PMID:36350688
- RRP12: conditional, classical genetics, permissive temperature (25°C), Rnr4p and Rnr2p are distributed throughout the cell rather than concentrated in the nucleus PMID:21482668
- RRP14: null, classical genetics PMID:17804645
- RRP5: conditional, systematic mutation set, elevated temperature (37°C), class I mutant; partial phenotype with some displaying asymmetric localization of Ace2p in telophase PMID:32878900
- RRP6: null, classical genetics, genomic localization of Lrp1p is altered PMID:15489286; null, classical genetics, elevated temperature (37°C), accumulates in a discrete region of the nucleolus termed the poly(A) domain PMID:17403903
- RRS1: conditional, classical genetics, elevated temperature (37°C), increased number of telomeric foci which localize to the nuclear interior, rather than being correct PMID:21822217
- RRT12: null, classical genetics, sporulation, increased percentage of cells containing Spr1-GFP in ascal cytoplasm PMID:19779569; null, systematic mutation set, Pdr16-Cherry no longer targeted to lipid droplets (LD) PMID:29187527
- RSA4 (Rsa4p): overexpression, classical genetics, accumulation of pre-60S ribosomal subunits in the nucleoplasm PMID:19737519
- RSC2: null, systematic mutation set, vacuolar staining is absent but delivery to the plasma membrane is normal or enhanced PMID:16330752; null, classical genetics, no obvious foci; diffused fluorescence in the entire nucleus PMID:19001125
- RSC8: conditional, systematic mutation set, elevated temperature (37°C), class I mutant; partial phenotype with some displaying asymmetric localization of Ace2p in telophase PMID:32878900
- RSE1: conditional, systematic mutation set, elevated temperature (37°C), class I mutant; partial phenotype with some displaying asymmetric localization of Ace2p in telophase PMID:32878900
- RSM24: null, systematic mutation set, type I mutants display a dot-like intracellular localization in addition to plasma membrane labeling PMID:16330752
- RSP5: conditional, classical genetics, decreased rate of sorting to the vacuole PMID:19165343; unspecified, classical genetics, ammonium, similar results with ethanol PMID:19809202; conditional, classical genetics, permissive temperature (30°C), accumulates at the plasma membrane rather than being endocytosed after aspartic acid treatment PMID:20956561
- RSR1: activation, classical genetics, Cdc24p localization is greatly altered; broadly distributed on the plasma membrane and intracellular PMID:12058023; null, classical genetics, Cdc24p localizes to random sites, rather than to sites adjacent to the previous division site (incip PMID:12058023; null, classical genetics, accumulates at random positions, rather then being recruited to the axial bud site at the cell corte PMID:14988726; 3 more
- RTC5: overexpression, classical genetics, lower levels of Vma5p in the vacuolar membrane; supporting the role of Rtc5p in promoting V-ATPase d PMID:38589611
- RTN1: null, systematic mutation set, type I mutants display a dot-like intracellular localization in addition to plasma membrane labeling PMID:16330752
- RTP1: null, systematic mutation set, type I and II mutants display a dot-like intracellular localization, exaggerated vacuolar labeling,  PMID:16330752; null, classical genetics, increased cytoplasmic and decreased nuclear localization of Rpb2p PMID:23438601; null, classical genetics, increased cytoplasmic and decreased nuclear localization of Rpo21p PMID:23438601
- RTR1: null, classical genetics, increase in the nuclear:cytoplasmic ratio of Rpb1p, suggestive of a negative regulatory role in RNAP PMID:34180355
- RTR2 (putative protein-serine/threonine phosphatase): null, classical genetics, increase in the nuclear:cytoplasmic ratio of Rpb1p, suggestive of a negative regulatory role in RNAP PMID:34180355
- RTT103: null, classical genetics, significant impairment in the transcription-dependent recruitment of Rat1p to telomeres; assayed usi PMID:36974034; reduction of function, classical genetics, reduced enrichment of Rat1p to telomeres; assayed using TAP-ChIP PMID:36974034
- RVS161: null, classical genetics, accumulates in the Golgi in addition to the plasma membrane PMID:16330752; null, systematic mutation set, type I and II mutants display a dot-like intracellular localization, exaggerated vacuolar labeling,  PMID:16330752; null, classical genetics, alpha-factor, pheromone-induced relocalization of Fus2p-GFP to the cortex of the shmoo tip (2% vs 97% in wt) is de PMID:18474625; 4 more
- RVS167: null, homozygous diploid, localization of Bud8p to growing bud tips, which will become the distal poles of the newborn daughte PMID:24039741; null, homozygous diploid, localization of Rax2p to growing bud tips, which will become the distal poles of the newborn daughte PMID:24039741
- SAC1: null, classical genetics, majority mislocalizes to the vacuole with some at the plasma membrane due to excessive forward traff PMID:11566100; unspecified, classical genetics, mistargeted to ER membranes rather than the Golgi apparatus PMID:11916983; null, classical genetics, localizes to the nuclear ER, the cortical ER and/or the plasma membrane in addition to the Golgi app PMID:20026658; 3 more
- SAC6: null, classical genetics PMID:16361226; null, homozygous diploid, localization of Bud8p to growing bud tips, which will become the distal poles of the newborn daughte PMID:24039741; null, homozygous diploid, localization of Rax2p to growing bud tips, which will become the distal poles of the newborn daughte PMID:24039741; 1 more
- SAK1: null, classical genetics, translocation of Gal83p from the cytoplasm to the nucleus in response to alkaline stress is absent PMID:27592031; activation, classical genetics, glucose (0.05%) | S/G2/M, elevated Snf1p nuclear entry during S/G2/M phases in a SAK1 mutant that lacks Snf1p-dependent phosph PMID:42325583; null, classical genetics, glucose (0.05%) | S/G2/M, Snf1p fails to efficiently enter the nucleus during S/G2/M phases following a shift down from 2% to  PMID:42325583
- SAN1: null, systematic mutation set, mutant exhibits increased spontaneous formation of perinuclear foci containing Cmr1p PMID:25817432; null, classical genetics, elevated temperature (38°C), increased localization of Nup1-GFP, a destabilized version of Nup1p, to the cytosol during heat stre PMID:38302116
- SAR1: conditional, classical genetics, permissive temperature, ER-to-Golgi transport of Gas1p is decreased PMID:20477992
- SBA1: null, systematic mutation set, type I mutants display a dot-like intracellular localization in addition to plasma membrane labeling PMID:16330752
- SBP1: overexpression, classical genetics, increased localization of Dhh1p to stress granules; this effect is dependent on the RGG-motif, as th PMID:31495062; overexpression, classical genetics, increased localization of Scd6p to stress granules; this effect is dependent on the RGG-motif as the PMID:31495062
- SCC2: conditional, classical genetics, nocodazole-treated, metaphase-arrested cells | elevated temp, association of condensin complex subunit with metaphase chromosomes is reduced; 50% PMID:18708580
- SCD5: conditional, homozygous diploid, elevated temperature (34°C), delocalization of Sla2p away from actin cortical patches to the cytoplasm PMID:12181333
- SCH9: null, classical genetics, amount of Maf1p in the nucleus is increased PMID:25720796; null, classical genetics, glucose (2% w/v), Rav2-GFP has a cytosolic localization with presence of glucose PMID:31941791
- SCM3 (Scm3p): conditional, classical genetics, localization of Cse4p to the centromere/kinetochore is either absent or reduced PMID:17548816; repressible, classical genetics, localization of Cbf2p to centromeres (CEN3) is reduced; 2 fold PMID:17569568; repressible, classical genetics, localization of Cse4p to centromeres (CEN3) is reduced; 4 fold PMID:17569568; 2 more
- SCP160: null, classical genetics PMID:22832273
- SCS2: null, classical genetics, most of the nuclear/ER membrane protein Opi1p localizes to the nucleus PMID:26572621
- SDH9: null, systematic mutation set, type I mutants display a dot-like intracellular localization in addition to plasma membrane labeling PMID:16330752
- SDS22: conditional, classical genetics PMID:11801737
- SEC1: conditional, classical genetics, permissive temperature (30°C), Bgl2p accumulates intracellularly rather than being secreted PMID:21119007
- SEC10: conditional, classical genetics, elevated temperature (37°C) | nocodazole block release, localizes to a broad band at the interior of the bud neck rather than a tight band at the bud neck p PMID:15772160
- SEC12: conditional, classical genetics, Atg9p is not sorted from the mitochondria to the PAS PMID:16787937; conditional, classical genetics, elevated temperature (37°C), localizes to endosomes but absent from the plasma membrane PMID:19477927; conditional, classical genetics, elevated temperature (37°C) | alpha-factor, retained in the endoplasmic reticulum; exits the ER when shifted to the permissive temperature PMID:19713768; 2 more
- SEC13: conditional, classical genetics, elevated temperature (35°C) PMID:10747086
- SEC14: conditional, classical genetics, permissive temperature (30°C) PMID:18753406
- SEC15 (Rab GTPase-binding exocyst subunit SEC15): conditional, classical genetics, elevated temperature (37°C), localizes to the plasma membrane (PM) and endosomes rather than the PM and cytosol PMID:19477927; conditional, classical genetics, elevated temperature (37°C), mislocalizes to small cytoplasmic punctate structures PMID:19477927; conditional, classical genetics, permissive temperature (26°C), mislocalized to the cytoplasm and internal membranes PMID:19477927
- SEC16: reduction of function, classical genetics, Mid2p accumulates in both the ER and at the plasma membrane (PM), compared to wt where Mid2p is expo PMID:31851588
- SEC17: conditional, classical genetics, elevated temperature (37°C), accumulates in a few large intracellular aggregates rather than at the cell cortex PMID:10679021; conditional, classical genetics, elevated temperature (37°C), localizes in punctate pattern to BiP bodies PMID:7865879; conditional, classical genetics, elevated temperature (37°C), localization of a mutated version of Svf1p with a stronger affinity for the cis-Golgi is altered; Sv PMID:36897280
- SEC18: conditional, classical genetics, elevated temperature (35°C), localization of Mlc1p to the bud tip is severely affected, while localization to the bud neck is una PMID:15210731
- SEC2: conditional, classical genetics, elevated temperature (35°C), localization of Mlc1p to the bud tip is severely affected, while localization to the bud neck is una PMID:15210731
- SEC20: repressible, classical genetics, peroxisomal proteins mislocalize to cytosol and tubular-vesicular structures instead of peroxisomal  PMID:19346454
- SEC21 (coatomer subunit gamma): conditional, classical genetics, elevated temperature (37°C), Hoc1p mislocalizes to the vacuole, rather than being retained in the Golgi PMID:32673164
- SEC22: conditional, classical genetics, elevated temperature (37°C), localizes to endosomes but absent from the plasma membrane PMID:19477927
- SEC23: conditional, classical genetics, elevated temperature (37°C), Pma1p-GFP located primarily on endomembranes, rather then the plasma membrane PMID:16581797; conditional, classical genetics, non-permissive (37°C), Sed5p was not localized in puncta in Golgi at non-permissive temperature of 37℃ PMID:31883188; conditional, systematic mutation set, elevated temperature (37°C), class I mutant; partial phenotype with some displaying asymmetric localization of Ace2p in telophase PMID:32878900; 1 more
- SEC24: reduction of function, classical genetics, perinuclear-endoplasmic reticulum localized, rather than plasma membrane PMID:17615300
- SEC27: conditional, classical genetics, elevated temperature (37°C), Hoc1p mislocalizes to the vacuole, rather than being retained in the Golgi PMID:32673164
- SEC3: conditional, classical genetics, elevated temperature (37°C) | nocodazole block release, enhanced accumulation of Sec4p to a wider than normal area of the bud neck in cytokinesis PMID:15772160; conditional, classical genetics, nitrogen starvation | elevated temperature (37°C), reduction in anterograde trafficking and tethering of Atg9p vesicles to the preautophagosomal struct PMID:31103773
- SEC31: reduction of function, classical genetics, loss of Sac1p localization to the Golgi apparatus PMID:32693712
- SEC39: repressible, classical genetics PMID:15242642; repressible, classical genetics, peroxisomal proteins mislocalize to cytosol and tubular-vesicular structures instead of peroxisomal  PMID:19346454
- SEC4: conditional, classical genetics, permissive temperature (26°C), mislocalized to the cytoplasm and internal membranes PMID:19477927; conditional, classical genetics, elevated temperature | alpha-factor (1μM), Bud6p displays an abnormal distribution with a noticeable reduction in punctate focal polarization a PMID:35134079; conditional, classical genetics, elevated temperature | alpha-factor (1μM), Fus1p is more diffuse with weaker polarization at the mating projection tip relative to wt during ph PMID:35134079
- SEC5: conditional, classical genetics, elevated temperature (37°C), randomly distributed in a punctate pattern rather than concentrated at sites of active secretion PMID:10438536
- SEC53: conditional, systematic mutation set, elevated temperature (37°C), class I mutant; partial phenotype with some displaying asymmetric localization of Ace2p in telophase PMID:32878900
- SEC6: conditional, classical genetics, elevated temperature (37°C), intracellular accumulation rather than at the cell surface in wildtype cells PMID:19433450
- SEC61: repressible, classical genetics, peroxisomal proteins mislocalize to cytosol and tubular-vesicular structures instead of peroxisomal  PMID:19346454
- SEC63: conditional, classical genetics, elevated temperature (37°C), nucleolar reporter mislocalized in 95% of the cells PMID:2556404; conditional, classical genetics, elevated temperature (37°C), reporter no longer localizes to the nucleus PMID:2556404; conditional, classical genetics, elevated temperature (37°C), defective translocation of bacterial alpha-amylase to the endoplasmic reticulum PMID:17699516
- SEC7: conditional, classical genetics, elevated temperature (37°C), Atg9p accumulates in circular structures which may represent Berkeley Bodies, rather than also being PMID:20855505
- SEC8: conditional, classical genetics, elevated temperature (37°C), mislocalizes to small cytoplasmic punctate structures PMID:19477927
- SED5: conditional, classical genetics, elevated temperature (37°C), Atg9p is not sorted from the mitochondria to the PAS PMID:16787937; reduction of function, classical genetics, increased punctate localization and in the ER PMID:31883188; reduction of function, classical genetics, modest, but statistically significant reduction in localization of sed5(18AAA20)p to Golgi compared  PMID:31883188; 2 more
- SEG1: null, classical genetics, reduced eisosome and increased cytoplasmic Pil1p-GFP signal PMID:22869600
- SEH1: null, classical genetics PMID:12206772
- SEI1: null, classical genetics, Ldb16p is no longer detectable at the ER-lipid droplet contact site PMID:24434579; null, classical genetics, a fragment of Spo20p containing an amphipathic helix, localizes to the cell periphery similar to wt  PMID:26572621; null, classical genetics, amphipathic helix containing proteins including: Pct1p, Kes1p, Vps13p and Gvp36p are ectopically loc PMID:26572621; 1 more
- SER1: null, classical genetics, mutant fails to localize Arn1p or Arn3p to the plasma membrane in the presence of ferrichrome; defec PMID:20923770
- SER2: null, classical genetics, mutant fails to localize Arn1p to the plasma membrane in the presence of ferrichrome PMID:20923770
- SET2: null, classical genetics PMID:22922743; null, systematic mutation set, reduction in the targeting and integration of an Oxa1-Ura3 fusion protein into the mitochondria inne PMID:30213914
- SFB3: null, classical genetics, accumulates in the ER and not at the cell surface PMID:10330397
- SFH1: null, systematic mutation set, Pdr16-Cherry no longer targeted to lipid droplets (LD) PMID:29187527
- SFH5: overexpression, classical genetics, mislocalized, accumulating in vacuolar compartments PMID:19477927
- SFT1: conditional, systematic mutation set, elevated temperature (37°C), class I mutant; partial phenotype with some displaying asymmetric localization of Ace2p in telophase PMID:32878900
- SGO1: null, classical genetics, decreased localization to kinetochores in mitotic cells PMID:23785440
- SGS1: null, classical genetics, localization of Rio1 to rDNA during interphase and anaphase is reduced PMID:25851096
- SGT1 (co-chaperone SGT1): conditional, systematic mutation set, elevated temperature (37°C), class I mutant; partial phenotype with some displaying asymmetric localization of Ace2p in telophase PMID:32878900
- SGV1: conditional, classical genetics, elevated temperature, decrease in the nuclear:cytoplasmic ratio of Rpb1p, suggestive of a positive regulatory role in RNAP PMID:34180355
- SHE1: overexpression, classical genetics, mislocalization of Dyn1p along the length of astral microtubules PMID:23142046
- SHE2: null, classical genetics PMID:12499354; null, classical genetics, asymmetric distribution of Ash1p in mother vs daughter cells is lost, leading to repression of an HO PMID:36921931; reduction of function, classical genetics, partial loss of the asymmetric distribution of Ash1p in mother vs daughter cells, leading to partial PMID:36921931; 1 more
- SHE3: null, classical genetics PMID:12499354
- SHE4: null, systematic mutation set, type II mutants exhibit exaggerated vacuolar and reduced plasma membrane labeling PMID:16330752
- SHG1: null, systematic mutation set, mutant exhibits increased spontaneous formation of perinuclear foci containing Cmr1p PMID:25817432
- SHP1: null, classical genetics PMID:16361226; repressible, classical genetics, significant reduction in the localization of Glc7p to the nucleus PMID:20483956
- SHU2: null, systematic mutation set, type I mutants display a dot-like intracellular localization in addition to plasma membrane labeling PMID:16330752
- SIC1: null, classical genetics, foci located in the interior of the nucleus and diffused fluorescence in the entire nucleus PMID:19001125
- SIF2: overexpression, classical genetics, diffuse rather than punctate Sir4p staining is observed PMID:9651685
- SIN3: null, systematic mutation set, vacuolar staining is absent but delivery to the plasma membrane is normal or enhanced PMID:16330752
- SIR2: null, classical genetics, localization of Rio1 to rDNA during interphase is reduced PMID:25851096
- SIR3: null, classical genetics, no obvious foci; diffused fluorescence in the entire nucleus PMID:19001125
- SIT4 (type 2A-related serine/threonine-protein phosphatase SIT4): null, classical genetics, abnormal localization of active Ras2 in the null mutant, as assayed with the probe, 2X RBD-GFP PMID:38002301
- SIW14: null, classical genetics, nuclear localization of Msn2p increases from 0.3% in wt cells to 50.8% in the null mutant PMID:31848224
- SKI8: null, homozygous diploid PMID:14992724; null, homozygous diploid, decreased localization to chromatin during meiosis; Rec104p interaction with Spo11p is undetectable PMID:14992724; null, homozygous diploid, decreased localization to chromatin during meiosis PMID:15044957
- SKN7: null, classical genetics, increase in spontaneous Rad52p foci formation PMID:27838435
- SKO1: overexpression, classical genetics, increase in the localization of FUS1-GFP to the tip of the projection, indictive of shmooing PMID:18617996
- SKS1: null, classical genetics, filamentous growth conditions, localization shift to nucleus impaired PMID:18417610; reduction of function, classical genetics, filamentous growth conditions, localization shift to nucleus impaired PMID:18417610
- SLA1: null, homozygous diploid, localization of Rho1p in unbudded cells is altered, with inappropriate cortical staining, and is les PMID:10198057; null, homozygous diploid, localization of Sla2p to cortical actin patches is reduced from 88% to 24% and is less polarized PMID:10198057; unspecified, classical genetics, elevated levels of Wsc1p at the surface of mother cells, suggestive of a partial defect in endocytos PMID:20150898; 4 more
- SLA2 (Sla2p): null, classical genetics, semi-permissive temperature (30°C), no longer localized to areas of cells growth, rather becomes depolarized and evenly distributed PMID:12734398; null, classical genetics, semi-permissive temperature (30°C), clathrin light chain accumulates in patches at the cell cortex in mothers and daughters; 62% PMID:15992543; null, homozygous diploid, localization of Bud8p to growing bud tips, which will become the distal poles of the newborn daughte PMID:24039741; 1 more
- SLG1: null, systematic mutation set, type II mutants exhibit exaggerated vacuolar and reduced plasma membrane labeling PMID:16330752; null, classical genetics, exhibits a more uniform distribution in the plasma membrane relative to the patchy distribution at a PMID:37379203
- SLI15: conditional, systematic mutation set, elevated temperature (37°C), class I mutant; partial phenotype with some displaying asymmetric localization of Ace2p in telophase PMID:32878900
- SLK19: null, classical genetics, Cdc14p was not released from the nucleolus PMID:12598903; null, homozygous diploid, meiosis I, severely delays the release of Cdc14p from the nucleolus during early-anaphase of meiosis I; release PMID:37530060
- SLM1: null, homozygous diploid, systematic mutation set PMID:19064668
- SLM6: null, systematic mutation set, vacuolar staining is absent but delivery to the plasma membrane is normal or enhanced PMID:16330752
- SLN1 (histidine kinase): conditional, classical genetics, elevated temperature (37°C) | metaphase-block release, constitutive activation of Hog1p in metaphase synchronized cells results in a delay in nucleolar rel PMID:32265285; conditional, classical genetics, elevated temperature (37°C) | metaphase-block release, constitutive activation of Hog1p in metaphase-synchronized cells results in a large decrease in the  PMID:32265285
- SLP1: null, classical genetics, decreased localization to the nuclear envelope PMID:23275891
- SLT2: null, classical genetics, localization of Bni4p to asymmetric double rings at the bud neck is significantly reduced PMID:27400980
- SLU7: conditional, systematic mutation set, elevated temperature (37°C), class I mutant; partial phenotype with some displaying asymmetric localization of Ace2p in telophase PMID:32878900
- SLX5: null, classical genetics, accumulates at kinetochores in large-budded, metaphase cells PMID:23785440; null, systematic mutation set, mutant exhibits increased spontaneous formation of perinuclear foci containing Cmr1p PMID:25817432; null, classical genetics, stabilized Cse4p is mislocalized to euchromatin rather than being restricted to centromeric kinetoch PMID:26960795
- SLX8: null, classical genetics, accumulates at kinetochores in large-budded, metaphase cells PMID:23785440
- SLX9: null, classical genetics, localized exclusively to the nucleolus PMID:19466602
- SMC1: conditional, systematic mutation set, elevated temperature (37°C), class I mutant; partial phenotype with some displaying asymmetric localization of Ace2p in telophase PMID:32878900
- SMC3 (cohesin subunit SMC3): conditional, systematic mutation set, elevated temperature (37°C), class I mutant; partial phenotype with some displaying asymmetric localization of Ace2p in telophase PMID:32878900
- SMC5 (DNA repair ATPase SMC5): conditional, classical genetics, permissive temperature (30°C), 60S ribosomal subunit protein Rpl25p accumulates in the nucleus PMID:27510371
- SMI1: null, classical genetics, significant HOG1-dependent accumulation of Msn2p in the nucleus, possibly through increased transloc PMID:33402426; null, classical genetics, Hog1p-dependent increase in the nuclear accumulation of Msn2p, suggesting increased nuclear transloc PMID:33837734
- SMK1: null, classical genetics, Gsc2p is present in irregularly shaped patterns throughout the ascoplasm in null mutant asci in cont PMID:38874213
- SML1 (ribonucleotide reductase inhibiting protein SML1): overexpression, classical genetics, overexpression results in increased formation of intranuclear quality control (INQ) foci containing  PMID:38615096
- SMT3: conditional, systematic mutation set, elevated temperature (37°C), class I mutant; partial phenotype with some displaying asymmetric localization of Ace2p in telophase PMID:32878900
- SND3: null, classical genetics, glucose-rich, Gas1p is mislocalized and aggregated in the null mutant PMID:33472077; null, classical genetics, glucose-rich, Tsc13p becomes evenly distributed throughout the ER rather than localizing specifically to nuclear-v PMID:33472077; null, classical genetics, glucose-rich, Vac8p localizes to the complete vacuolar membrane rather than localizing specifically to nuclear-vac PMID:33472077; 5 more
- SNF1: null, classical genetics, activated GTP bound Ras, mostly Ras2p, accumulates aberrantly in mitochondria during exponential pha PMID:31837801; null, classical genetics, glucose-starvation, removal of the AMP-dependent Snf1p kinase prevents nucleus-vacuole junction formation and targeting  PMID:33472077
- SNF2 (SWI/SNF catalytic subunit SNF2): null, systematic mutation set, type II mutants exhibit exaggerated vacuolar and reduced plasma membrane labeling PMID:16330752
- SNF7: null, classical genetics PMID:16361226; null, classical genetics, Ste6p mislocalized to vacuole rings PMID:35445263
- SNF8: null, classical genetics PMID:16361226
- SNX3: null, systematic mutation set, vacuolar staining is absent but delivery to the plasma membrane is normal or enhanced PMID:16330752
- SOD2: overexpression, classical genetics, glucose-starvation, reduction in the mitochondrial recruitment of Mec1p puncta during the early stages of glucose starva PMID:34257045

Child terms with annotated genes: protein/peptide distribution: abnormal (dimethyl diselenide) (1); protein/peptide distribution: abnormal (sirolimus) (14); protein/peptide distribution: abnormal (methyl methanesulfonate) (9); protein/peptide distribution: abnormal (1-NM-PP1) (2); protein/peptide distribution: abnormal (latrunculin A) (2); protein/peptide distribution: abnormal (disodium 4,7-diphenyl-1,10-phenanthroline 4',4''-disulfonate) (1); protein/peptide distribution: abnormal (sodium chloride) (6); protein/peptide distribution: abnormal (glucose) (2); protein/peptide distribution: abnormal (Calcofluor White) (2); protein/peptide distribution: abnormal (hydroxyurea) (2); protein/peptide distribution: abnormal (nocodazole) (2); protein/peptide distribution: abnormal (ethanol) (4); protein/peptide distribution: abnormal (L-cysteine) (1); protein/peptide distribution: abnormal (hydrogen peroxide) (1); protein/peptide distribution: abnormal (lysine) (1); protein/peptide distribution: abnormal (leptomycin B) (1); protein/peptide distribution: abnormal (benomyl) (1); protein/peptide distribution: abnormal (phleomycin D1) (2); protein/peptide distribution: abnormal (L-methionine) (1); protein/peptide distribution: abnormal (phleomycin) (1); protein/peptide distribution: abnormal (acetic acid) (1); protein/peptide distribution: abnormal (1-NA-PP1) (1); protein/peptide distribution: abnormal (galactose) (1); protein/peptide distribution: abnormal (CK-666) (1)
